Organism: Caenorhabditis elegans
Source: WormEnrichr library GO Biological Process GeneRIF Predicted zscore
Set type: genes predicted for the term from their co-expression with genes already linked to it

Genes (200):
apc-17 Y57A10A.31 npp-6 rev-3 rme-2 set-9 smc-6 hrde-1 Y56A3A.16 nefr-1 bltp-2 let-99 M04F3.5 unc-71 egg-4 F56C9.10 athp-2 klp-18 smgl-2 gld-3 dna-2 par-4 nos-1 F26F2.7 pole-1
R04D3.3 gln-5 xnd-1 mex-5 mip-2 inpp-4B F45F2.10 C50B6.3 W06B4.1 rcor-1 znf-236 C18H2.2 puf-3 rmh-1 npp-14 Y48G1BL.5 polq-1 scc-1 ubr-5 puf-11 C06A1.4 ZK809.5 zif-1 F01G4.4 sumv-1
tim-1 F54E12.2 memi-3 hira-1 mip-1 wdr-5.3 pid-5 cye-1 gon-4 gsox-1 ipla-3 cec-10 klp-19 cdc-25.1 heri-1 sinh-1 puf-8 ythc-2 cpb-3 gyg-2 zyg-11 puf-5 rtel-1 acs-13 him-1
T07C4.3 rnp-8 dgtr-1 D1044.6 rad-54.L rskn-1 mex-1 rict-1 glp-1 lotr-1 tbc-2 H05L14.2 C50F2.2 wago-1 ints-2 duo-3 dgk-4 lex-1 xpf-1 zim-3 npp-9 zyg-9 clk-2 H04D03.2 klp-16
F33G12.3 Y53F4B.9 memi-2 Y119C1A.1 puf-10 smc-4 sin-3 crml-1 B0511.12 T11G6.5 icp-1 aap-1 trcs-2 apc-1 such-1 K09E3.7 deps-1 snpc-1.2 chs-1 mrp-4 F26G1.1 polh-1 hum-2 npp-21 npp-10
morc-1 snpc-1.4 pold-1 slfl-4 gla-3 C32D5.10 C28A5.1 maph-1.2 cbd-1 memi-1 M01F1.8 K06B9.4 zhp-4 C27F2.7 wee-1.3 top-3A nemp-1 kin-4 F33E11.3 ztf-20 oops-1 ntl-2.2 htp-3 msh-6 met-2
mel-28 mut-7 rga-3 hrpk-2 kca-1 tbcd-1 cin-4 herd-1 egg-6 egg-3 mre-11 ced-3 kin-18 K11H3.4 wrn-1 sqv-5 K12D12.5 btf-1 nmy-2 srgp-1 C08F8.3 ztf-1 cpar-1 lin-5 sep-1
R11D1.1 C27D9.1 him-6 R10H10.7 hmg-12 cpg-1 sel-5 citk-2 R119.1 hpo-40 par-3 rod-1 duo-1 ima-2 rrf-3 ptc-1 chl-1 orc-1 ari-1.4 hcp-1 prg-1 him-17 mrp-7 athp-1 pgap-1

Gene set: negative regulation of cell maturation (GO:1903430)
